Organism: Homo sapiens
Source: Human Phenotype Ontology gene annotations

Genes with this phenotype in their diseases (3):
- COL5A1 (collagen type V alpha 1 chain): Multifocal Fibromuscular Dysplasia (OMIM:619329, 1/6)
- PLOD1 (procollagen-lysine,2-oxoglutarate 5-dioxygenase 1): Kyphoscoliotic Ehlers-Danlos syndrome due to lysyl hydroxylase 1 deficiency (ORPHA:1900, occasional)
- PUF60 (poly(U) binding splicing factor 60): Intellectual disability-cardiac anomalies-short stature-joint laxity syndrome (ORPHA:508498, occasional)

Phenotype: Shoulder subluxation
A partial dislocation of the shoulder joint.
Identifier: HP:0003835
Synonyms: Partial shoulder dislocation
Parent terms: is a Joint subluxation
